microRNA set: UCCCUCU
Species: Homo sapiens
Database: miEAA, miRBase Seed family mature

microRNAs (1):
- hsa-miR-642a-5p
